Disease: mitochondrial complex III deficiency nuclear type 1
Species: Caenorhabditis elegans
Database: Alliance of Genome Resources disease annotations
Description: A mitochondrial complex III deficiency characterized by onset at birth of lactic acidosis, hypotonia, hypoglycemia, failure to thrive, encephalopathy, and delayed psychomotor development and that has material basis in homozygous or compound heterozygous mutation in the nuclear-encoded BCS1L gene on chromosome 2q35.
Identifier: DOID:0080111
Synonyms: MC3DN1
Parent terms: is a mitochondrial complex III deficiency
Evidence codes: IEA electronic annotation

Associated genes (1):
- bcs-1 (Mitochondrial chaperone BCS1): implicated via orthology, IEA based on BCS1 (Sce), BCS1L (Hsa), Bcs1 (Dme), Bcs1l (Mmu)
